# BBX (BBX high mobility group box domain containing)

Organism: Homo sapiens
Source: ChEA3 tissue library, colon
Content: genes co-expressed with the factor in samples of this tissue

Co-expressed genes (300):
MOB1B, ZMYM4, RC3H2, SETD7, ARPP19, CFAP97, TRIM33, ZZZ3, NSD1, RYK, LRRC58, ICE1, ZKSCAN8, EXOC5, PTPN11, JMY, CEP97, PDS5A, BRAF, TASOR2, MATR3, TMED8, MLLT10, SMARCAD1, CAMSAP2,
CDC27, PCNX1, CLASP1, POLR2M, CEP120, SLC35B4, MYCBP2, PSIP1, DCTN4, RLIM, KLHL23, SMAD5, RFC1, UBR1, ZNF280C, AHCTF1, BTF3L4, ZFYVE9, TNPO1, ATP11C, TLK2, USP32, TNKS, ANKIB1, RANBP2,
BCLAF1, FYTTD1, SLF2, RAB3GAP2, OSBPL8, AKAP11, HEATR6, RB1CC1, NEDD1, ATRX, YEATS2, EIF2AK4, ZMYM1, TRIM23, RPRD1A, RO60, ZBTB41, ZNF106, DHX40, ZNF510, CCP110, REST, NIN, AGO1, MED13,
ENAH, KIAA1143, QSER1, FZD6, ARHGEF12, OTUD4, TOPBP1, RAB11FIP2, INVS, TPR, FBXO30, XPOT, MKLN1, RNF169, KLHL42, RBFOX2, SPIN1, BAZ1B, CBX5, UBXN7, CKAP5, SACS, TEAD1, VEZF1, CAND1,
PHKA1, PCM1, NCKAP1, SMC3, APPL1, WDFY3, ZNF286A, RPS6KB1, ZNF146, MTMR9, MAP3K4, HECTD1, UHMK1, ZFX, ZNF770, EIF4B, ERCC6L2, CLASP2, RMP64, LANCL1, IPO7, ASCC3, ZNF148, VIRMA, GMPS,
BDP1, DNM1L, RFX7, EFR3A, NBAS, RIF1, ARID2, NAA25, HELZ, TRIM37, NUP160, MIS18BP1, RSF1, CHD6, IPO5, CD109, AC013461.1, CENPE, MAN1A2, PTAR1, NUCKS1, CENPF, MAP3K7, GTF2I, WAPL,
PIK3CA, FAM20B, WRN, GNPDA2, CDC40, TRIP12, HAUS6, TGFBR1, MED13L, PCGF6, GAPVD1, KPNA6, ARL5A, KNL1, SP4, STAG1, SMARCC1, NKIRAS1, ANAPC1, NOTCH2, RP11-187C18.3, RBPJ, MSANTD4, SENP6, MIB1,
FKTN, UBA6, GPR180, NUP205, TXNRD3, UBR5, CEP170, RNMT, SLC39A6, FZD3, ZBED6, SEC22C, SOCS7, C1orf216, TAOK1, HBS1L, TEX10, ZNF644, PIK3C2A, SAMTOR, RAD50, MGA, UBE3A, PBRM1, VPS41,
RP11-598P20.3, TMEM64, HMGXB4, TYW3, ZBTB39, RBAK, PLEKHA8, USP47, WDR36, TMEM245, LMBR1, XPO1, CRYBG3, MTR, CDK12, USP24, ZYG11B, ALMS1, LSM11, NUP153, U2SURP, GPR161, CHML, NEMP1, CDC42BPA,
ABI2, IPO9, HNRNPR, PIKFYVE, EPC2, GTF3C3, USP37, CAPRIN1, ZCCHC7, NOC3L, PPP1R12A, ZBTB35, PHF6, RRAGB, DCLRE1A, PRKD3, G2E3, AP3M2, ERCC6, TOP2B, SMARCA5, ZNF451, ZNF24, NFXL1, RHOT1,
PHIP, ZNF623, IARS1, CEP78, INTS2, KATNAL1, ANO6, TTC3, CHM, XRN2, TAF2, KMT2A, ATMIN, MPHOSPH9, MTX3, SCML2, VMA21, DYNC1H1, NHLRC2, TJP1, BPTF, DHX57, PGBD1, CEP192, ZNF484,
RBBP8, MTPN, STX2, ZFP1, NAA15, SRPK2, MAP4K3, AQR, ABCE1, CHD8, C5orf24, FANCM, DIS3, MARCHF7, COPS2, SAV1, ZBTB44, CCSER2, ZNF12, MSH2, APC, ROR1, ASPM, CDCA7L, CPNE3
